phagocytic vesicle membrane
Drosophila melanogaster, Gene Ontology annotations

The lipid bilayer surrounding a phagocytic vesicle.

Identifier: GO:0030670
Synonyms: phagosome membrane
Parent terms: is a endocytic vesicle membrane; part of phagocytic vesicle
Aspect: cellular component
Evidence codes: IBA biological aspect of ancestor; IEA electronic annotation; IGI genetic interaction

Genes annotated directly (2):
- CG6707 (uncharacterized protein): is active in, IBA
- yin (yin): located in, IGI with UniProtKB:Q9HC29 PMID:20406817

Genes annotated directly: located in, IEA (6):
- Rab9 (Rab9)
- Rab19 (Rab19)
- CG8046 (uncharacterized protein)
- Vamp7 (Vesicle-associated membrane protein 7)
- Rab23 (Rab23)
- Ocrl (Oculocerebrorenal syndrome of Lowe)
